response to histamine
Bos taurus, Gene Ontology annotations

Any process that results in a change in state or activity of a cell or an organism (in terms of movement, secretion, enzyme production, gene expression, etc.) as a result of a histamine stimulus. Histamine, the biogenic amine 2-(1H-imidazol-4-yl)ethanamine, is involved in local immune responses as well as regulating physiological function in the gut and acting as a neurotransmitter.

Identifier: GO:0034776
Synonyms: response to histamine stimulus
Parent terms: is a response to nitrogen compound
Child terms with annotated genes: cellular response to histamine (4)
Aspect: biological process
Evidence codes: IEA electronic annotation

Genes annotated directly (3):
- DRD4 (dopamine receptor D4): involved in, IEA
- DRD2 (dopamine receptor D2): involved in, IEA
- DRD3 (dopamine receptor D3): involved in, IEA

Further genes annotated to more specific terms (4):
- GABRB1 (gamma-aminobutyric acid type A receptor subunit beta1)
- GABRB2 (gamma-aminobutyric acid type A receptor subunit beta2)
- GABRG2 (gamma-aminobutyric acid type A receptor subunit gamma2)
- HRH1 (histamine receptor H1)
